Organism: Homo sapiens
Source: Rat Genome Database disease ontology annotations
Evidence codes: IAGP association of genotype and phenotype

Genes annotated directly (1):
- SPIN4 (spindlin family member 4): IAGP from OMIM

Disease: Lui-Jee-Baron syndrome
A generalized overgrowth disorder of prenatal onset characterized by extreme tall stature, enlarged liver and spleen, macrocephaly, dysmorphic features, and normal development. Hemizygous males are more severely affected than heterozygous females
Identifier: DOID:9009359
Synonyms: LJBS
Parent terms: is a Splenomegaly; is a Macrocephaly; is a Hepatomegaly; is a Growth Disorders
